Organism: Xenopus tropicalis
Source: Alliance of Genome Resources disease annotations
Evidence codes: IEA electronic annotation

Associated genes (1):
- camk2g (calcium/calmodulin dependent protein kinase (CaM kinase) II gamma): implicated via orthology, IEA based on CAMK2G (Hsa)

Disease: autosomal dominant intellectual developmental disorder 59
An autosomal dominant intellectual developmental disorder that has material basis in heterozygous mutation in the CAMK2G gene on chromosome 10q22.
Identifier: DOID:0061033
Synonyms: autosomal dominant mental retardation 59; intellectual developmental disorder 59; MRD59
Parent terms: is a autosomal dominant intellectual developmental disorder
